# RGPD6

Organism: Homo sapiens
Source: Harmonizome dataset Pathway Commons Protein-Protein Interactions
Set type: interacting protein
Association: protein-protein associations from low-throughput or high-throughput protein-protein interaction data
Measurement: association by data aggregation

RANBP2-like and GRIP domain containing 6.  (NCBI Entrez Gene Database, 729540)

Genes (81):
ECI2, NXF1, VAPB, MYO1C, PSMD4, PLEKHA7, UCHL5, PSMC1, USP20, APBA2, MLLT10, PSMD6, UBC, ATP6AP2, PLEC, PSMD2, TNPO1, SUMO1, RANBP1, RANBP2, PSMD14, PSMC3, PSMD7, POLDIP3, TXNL1,
PSMC6, PSMD11, CALM1, ADRM1, UBE2I, RANGAP1, RCC1, RAD17, GPT2, EIF3C, PSMD13, RXRB, NUP153, HERC2, NEURL4, CDK1, RAN, PLK1, EIF3E, PSMA6, RFC3, KPNB1, PSMC2, RFC4, KIFC1,
PSMD3, CD81, SRPRB, USP14, PSMD8, MAP7D1, ATAD3B, BICD2, LRRC59, NUSAP1, SYTL4, KPNA2, RFC2, MYO1A, PSMD1, PSMC4, KPNA3, KPNA4, ZNF770, SUN2, PSMB5, PSMC5, UCHL3, SUMO3, ACADM,
PSMD10, MME, VAPA, PSMD12, N4BP3, FECH

Link: http://www.ncbi.nlm.nih.gov/gene/729540
